Disease: Hermansky-Pudlak syndrome 11
Species: Danio rerio
Database: Alliance of Genome Resources disease annotations
Description: A Hermansky-Pudlak syndrome characterized by mild oculocutaneous albinism in association with a moderate bleeding diathesis that has material basis in homozygous mutation in the BLOC1S5 gene on chromosome 6p24.
Identifier: DOID:0061301
Synonyms: HPS11
Parent terms: is a Hermansky-Pudlak syndrome
Evidence codes: IEA electronic annotation

Associated genes (1):
- bloc1s5 (biogenesis of lysosomal organelles complex 1 subunit 5): implicated via orthology, IEA based on BLOC1S5 (Hsa)
